Organism: Homo sapiens
Source: Gene Ontology annotations
Aspect: biological process
Evidence codes: IDA direct assay

Genes annotated directly (1):
- CYP2E1 (cytochrome P450 family 2 subfamily E member 1): involved in, IDA PMID:9348445

GO term: 4-nitrophenol metabolic process
The chemical reactions and pathways involving 4-nitrophenol, a nitroaromatic compound which is used in the production of dyes, leather treatment agents, fungicides and as an intermediate in the production of the insecticide parathion.
Identifier: GO:0018960
Synonyms: 4-nitrophenol metabolism; p-nitrophenol metabolic process; p-nitrophenol metabolism
Parent terms: is a phenol-containing compound metabolic process
